Organism: Homo sapiens
Source: DIANA-TarBase v9

Targets supported by HITS-CLIP (296):
RAP2C, DDB1, NCOA2, PPP2R5C, SON, CREBBP, JMY, HNRNPUL2, RP9, TDRD7, CHD4, SHOC2, METTL9, SENP2, ARMCX1, CCDC88A, TRAK2, RAB12, TAX1BP1, NUP188, TGFBR1, HMBOX1, CPLX2, TCOF1, NET1,
PPP1CB, BSG, NACA, DDX6, ENSG00000291313, SH3BP4, STC1, MCFD2, RPA1, UBE2J1, SFT2D2, RAB3GAP2, CHD1, SENP6, FASN, TFRC, ARF3, FNIP2, PCF11, MYC, BZW2, SESN2, NEDD1, CCS, SCAMP3,
DIAPH1, COG5, LMNB1, H1-2, LARP4B, MADD, ENSG00000288725, NOP14, TBX2, CPEB4, L1CAM, RPRD2, ZNF687, NOL6, SOCS4, CDC6, ZNF592, RARS1, NCK1, DENND5A, PHF14, FNIP1, MXD4, GMCL1, FIBP,
RASAL2, CTSH, ZNF362, PREX1, NFIA, LTN1, MTMR3, SIAH1, ENSG00000285827, ZNF780B, SPTAN1, SERPINE1, COPE, C6orf136, GRAMD2B, COPG2, PRR14L, KMT2D, NUP160, COPA, SRSF6, PAXIP1, HIPK2, CCDC18, RAB5A,
GOLPH3, TTLL5, MBOAT2, SNX7, H2BC6, SKIC2, CIRBP, CSDE1, EGR1, STAMBPL1, FASTKD5, KRT18, PCNX2, HNRNPD, GIT2, DUSP6, PCGF1, OSBPL9, FBXW11, PDIK1L, WDR47, TXNIP, NEMF, ENTR1, JARID2,
SLC35F2, REST, UBR2, ERBIN, SLC9A1, CTC1, TMEM131, TMEM116, ZYG11A, ELAC2, HIC2, UBAP2L, HEMK1, DCTN2, GATA3, SEC16A, AXL, ANLN, IL1RAPL1, PLAGL2, CHUK, LYRM1, CPD, PKN1, EIF4H,
NKAPD1, WDR20, MYO5B, LURAP1L, MAGED1, IARS1, PALM2AKAP2, CAMLG, TALDO1, PPIH, ATP5F1B, HNRNPH2, PCM1, MBNL1, RNF169, ENSG00000285542, PRPF3, DMTN, NUP107, RNF40, SLMAP, DHX32, BBS2, GOLGA8A, KIF5C,
COG3, PLEC, SH3PXD2A, GNL1, LRRC41, CDK5RAP2, BAZ2A, BCAT2, AAK1, COL1A1, RLIM, SPOPL, TMEM9B, HMGXB4, MCMBP, CCNT2, SETX, CLTA, ZBTB44, ASH1L, SP4, USP14, SRPRB, HNRNPA2B1, WDHD1,
ATOSB, TSPYL2, RPN2, WDTC1, DLC1, GREB1, MARVELD3, SNX4, ZHX1, METTL16, PDS5B, VEZT, SAMD4B, HSPA9, ZMYND11, TDRD5, PIK3C3, REPS1, VPS35, CDK5RAP1, PLD3, ASXL1, OTUB1, BCL9, KMT2A,
ATP6V1C1, TM9SF2, SUN2, XPO6, TAOK3, ENSG00000288000, PRKD3, PRRC2C, SYNCRIP, WSB2, IDS, SMAD2, KDM5A, FEM1C, ANKRD26, ALDH3A2, SMCHD1, WTAP, TANC1, TRAFD1, THAP1, GPC1, USP34, SMARCA4, FLRT2,
ENSG00000241489, RPS19, SMIM19, NCOA1, VPS54, EHBP1, MYOF, PARVA, TARBP2, SPATS2, FBXL4, HUWE1, FN1, PUM1, UCKL1, TUG1, ACAP2, ARHGAP35, SNRNP200, PTPN3, CA12, PTK2, RRAGD, EIF3K, MDM4,
USE1, STAMBP, TMEM248, PERP, EPG5, ERICH2, AFF4, MLLT6, U2AF2, MACF1, CDYL, BLTP2, KLF3, RETREG1, ZFR, BTBD10, GTF2A1, ENSG00000285238, GTPBP2, NUMA1, EXOC4

Targets supported by PAR-CLIP (13):
ACTA1 ADAMTS10 ARHGEF25 CCDC183 CEP350 DAGLB MYH7B NALF2 NT5C3B PLCB3 TBL1XR1 TRPC7 ZMYM1

microRNA: hsa-miR-301a-5p
